reelin receptor activity (GO:0038025)
Homo sapiens, miEAA, GO Annotations indirect mature

microRNAs (94):
hsa-miR-100-3p, hsa-miR-1277-5p, hsa-miR-1279, hsa-miR-129-5p, hsa-miR-1305, hsa-miR-130b-3p, hsa-miR-135a-5p, hsa-miR-17-5p, hsa-miR-190a-3p, hsa-miR-192-5p, hsa-miR-19b-3p, hsa-miR-215-5p, hsa-miR-2355-3p, hsa-miR-2681-5p, hsa-miR-30b-5p, hsa-miR-3119, hsa-miR-3152-5p, hsa-miR-3161, hsa-miR-32-3p, hsa-miR-329-3p, hsa-miR-335-5p, hsa-miR-338-5p, hsa-miR-362-3p, hsa-miR-371a-5p, hsa-miR-371b-5p,
hsa-miR-372-5p, hsa-miR-373-5p, hsa-miR-374a-5p, hsa-miR-376c-3p, hsa-miR-377-3p, hsa-miR-3926, hsa-miR-3941, hsa-miR-3973, hsa-miR-409-5p, hsa-miR-4280, hsa-miR-4312, hsa-miR-4433a-5p, hsa-miR-4433b-5p, hsa-miR-4646-3p, hsa-miR-4659a-5p, hsa-miR-4659b-5p, hsa-miR-4686, hsa-miR-4774-3p, hsa-miR-4776-3p, hsa-miR-4789-3p, hsa-miR-4789-5p, hsa-miR-493-3p, hsa-miR-5007-3p, hsa-miR-5011-5p, hsa-miR-5189-3p,
hsa-miR-5197-5p, hsa-miR-520g-3p, hsa-miR-520h, hsa-miR-548a-5p, hsa-miR-548ab, hsa-miR-548ad-5p, hsa-miR-548ae-5p, hsa-miR-548ak, hsa-miR-548am-5p, hsa-miR-548ap-5p, hsa-miR-548aq-5p, hsa-miR-548ar-5p, hsa-miR-548as-5p, hsa-miR-548au-5p, hsa-miR-548ay-5p, hsa-miR-548b-5p, hsa-miR-548bb-5p, hsa-miR-548c-5p, hsa-miR-548d-5p, hsa-miR-548h-5p, hsa-miR-548i, hsa-miR-548j-5p, hsa-miR-548o-5p, hsa-miR-548s, hsa-miR-548w,
hsa-miR-548y, hsa-miR-559, hsa-miR-5590-5p, hsa-miR-561-3p, hsa-miR-5680, hsa-miR-603, hsa-miR-607, hsa-miR-6072, hsa-miR-616-5p, hsa-miR-630, hsa-miR-643, hsa-miR-664a-3p, hsa-miR-676-3p, hsa-miR-6818-3p, hsa-miR-6828-3p, hsa-miR-6891-3p, hsa-miR-767-3p, hsa-miR-8485, hsa-miR-93-5p
